# actin cytoskeleton reorganization

Organism: Homo sapiens
Source: miEAA, miRPathDB GO Biological process mature

microRNAs (8):
hsa-miR-200c-3p hsa-miR-218-5p hsa-miR-181a-5p hsa-miR-34a-5p hsa-miR-3927-5p hsa-miR-185-5p hsa-miR-155-5p hsa-miR-663a
